Transcription factor: CXXC5 (CXXC finger protein 5)
Species: Homo sapiens
Database: ChEA3 tissue library, liver
Content: genes co-expressed with the factor in samples of this tissue

Co-expressed genes (300):
NHERF2, GAMT, THPO, PC, RTKN, SHFL, LRP3, VWA1, CD14, TOM1, ZBTB7A, TRIR, TPGS1, THAP7, ABHD6, CEBPD, CTSF, DTX1, RARRES2, LRG1, BCL3, ESRRA, ASGR1, NAPRT, A1BG,
DNAJC17, ALDH4A1, TOLLIP, EVA1A, C8orf82, APMAP, CCDC106, TFEB, TMEM176B, OAF, ECI1, NGEF, SLC38A10, IGFALS, CASKIN2, RABEPK, ISOC2, TMEM143, IDH2, CAMK2N1, BAIAP2, ACADS, TMEM175, ACBD4, TMEM176A,
PLIN1, DECR2, TAF6L, ESPN, TMEM129, ARL4D, KHK, METRN, PREB, RP11-178L8.4, MAPRE3, PDXP, RNF130, C8G, LRP5, FAM20A, TTC38, PROC, PEMT, SLC25A47, DNAJC4, ASGR2, HHEX, REEP6, SHB,
ABHD8, LENG1, RGS14, SREBF1, IFFO1, SHF, IGFLR1, INS-IGF2, NDUFV1, TMEM238, LTBR, TLE5, LYSMD2, MAP3K11, DUS1L, BMAL1, DUS3L, AC009237.8, CLU, POR, CTU1, SLC66A2, ZNF837, HAGH, RHOD,
CIMAP1B, VPS26B, GALK1, CCS, CDC34, F8A1, PLEKHA4, ARHGEF10L, AMBP, PRODH2, NAGLU, CITED4, FAAP100, CLDN23, PXDC1, ARMC6, PLEKHF1, MSRB1, TFR2, CPTP, GPIHBP1, FGFRL1, ATF5, IRF7, TMEM259,
SUN2, GHDC, NPW, SPSB3, ANGPTL8, ECSIT, ALKBH7, TACO1, STARD10, CYP27A1, TCEA3, NSMCE1, F12, SERPING1, RILP, CERS4, IL17RC, PHYKPL, USF2, VASN, SERPINF1, FCGRT, ECHDC3, FBXW5, FOXS1,
APCS, NADK, CDC42EP1, ENDOG, TNFSF12, ABHD14B, PMVK, DGCR6L, SLC22A9, JUND, CDHR5, FPGS, PNKD, BST2, PLIN4, PDK2, APOH, CXCL2, TMEM53, EXOC3L4, PSD4, COQ4, CCNP, ENKD1, SELENOO,
GFOD2, HGFAC, LTBP3, SERPINA3, DNAJA3, SLC16A13, SPATA2L, INHBE, SHROOM1, CREB3L3, HPN, CTBP1, STX4, ATOH8, HEXD, CD81, FGL1, CRAT, COLEC11, GRK2, LRRC75B, CEBPA, SERPINF2, MASP2, AGPAT2,
EPN1, PRR18, FNDC4, ITIH4, SIL1, SOBP, APOA5, DNAJC22, RAB11B, ZNF444, PNRC1, C8A, CCM2, SLC35C1, MCOLN1, CES5A, CTA-246H3.11, DHODH, C19orf12, RNPEPL1, RHBDD2, LCAT, HES1, ITIH3, COMT,
REPIN1, EXOC3L1, ANGPTL6, SRPRA, UCK1, TMUB1, LMF1, ASPG, CHST13, MACROD1, MGMT, RNF187, MOCS1, EFNA1, LDHD, MIR1915HG, SLC25A22, SLC43A1, ACOT2, ZNHIT1, R3HCC1, RUSF1, KIAA2013, AGFG2, GCHFR,
B3GALT6, TMT1B, F7, NRTN, EEPD1, SMIM19, TRPT1, MGAT1, ATP5F1D, C1QTNF5, RNF126, PTMS, PCBD1, CTDSP1, IRF5, ARL8A, BCKDK, GSDMD, HPR, NFIC, MTG2, FAM89B, SEPHS2, IGFBP2, TAPBP,
SLC2A4RG, C11orf68, DEXI, BOK, IER5L, C1R, RP4-583P15.15, ITIH1, CES1P1, CPN2, ACY1, ASPDH, NR1H4, TMCO6, TRGVA, SCAND1, UBALD1, AZGP1, HSD3B7, CAMK1, FAAP20, TNS2, ORM2, PARD6A, CPN1
